Disease: Anencephaly 2
Species: Homo sapiens
Database: Rat Genome Database disease ontology annotations
Description: A severe neural tube defect caused by failure of neural tube closure anteriorly. Caused by homozygous mutation in the NUAK2 gene on chromosome 1q32. (OMIM)
Identifier: DOID:9007291
Synonyms: ANPH2
Parent terms: is a anencephaly
Evidence codes: IAGP association of genotype and phenotype

Genes annotated directly (1):
- NUAK2 (NUAK family kinase 2): IAGP from OMIM; IAGP from ClinVar PMID:25741868
